# Gallic acid

Organism: Homo sapiens
Source: DSigDB
Evidence: ChEMBL activity

Targets (8):
- KDM4E (lysine demethylase 4E): Potency 354.8 nM
- ALDH1A1 (aldehyde dehydrogenase 1 family member A1): Potency 1995.3 nM; Potency 8912.5 nM
- GAPDH (glyceraldehyde-3-phosphate dehydrogenase): Potency 25118.9 nM
- HSD17B10 (hydroxysteroid 17-beta dehydrogenase 10): Potency 19952.6 nM; Potency 50.1 nM
- TP53 (tumor protein p53): Potency 10000.0 nM; Potency 12589.3 nM
- HPGD (15-hydroxyprostaglandin dehydrogenase): Potency 7079.5 nM
- MAPT (microtubule associated protein tau): Potency 1995.3 nM; Potency 1258.9 nM; Potency 3981.1 nM
- EHMT2 (euchromatic histone lysine methyltransferase 2): Potency 1995.3 nM
